PMC3827841-1471-2164-14-770-S4.xlsx-Sheet1-Table S3 Down-regulated Genes In AoSMCs Stimulated By P Gingivalis With A Negative Regulation Of Cell Proliferation
Homo sapiens, Enrichr library Rummagene signatures

Study: PMC3827841
Set type: gene sets mined from supplementary tables of open-access papers
Resource: https://rummagene.com/

Labelled down (20):
ADAMTS1, ADM, BDKRB2, BDNF, BMP2, CCN5, CTTNBP2, EREG, GAS1, IGFBP5, IL1A, INPP5D, KLF4, PML, PRKCA, SOD2, SSTR1, TGFBR2, TGFBR3, TNFRSF8
